LRP3 (Homo sapiens): relations recorded in MSigDB transcription factor motif sets

LRP3 has its expression controlled by FOXC1; GTF2A1; GTF2A2; LEF1; NR1H3; RXRB.